Organism: Schizosaccharomyces pombe
Source: PomBase single-locus phenotype annotations

Genes whose perturbation gives this phenotype (2):
- mcm2 (MCM DNA helicase complex subunit Mcm2): cdc19-P1 (amino_acid_mutation, Not assayed or wild type, Co-immunoprecipitation experiment) PMID:9658174; cdc19-M7 (amino_acid_mutation, Knockdown, Co-immunoprecipitation experiment) PMID:9658174; cdc19-M6 (amino_acid_mutation, Knockdown, Co-immunoprecipitation experiment) PMID:9658174; 1 more
- mcm4 (MCM DNA helicase complex subunit Mcm4): mcm4-DA (amino_acid_mutation, Not assayed or wild type, Chromatin immunoprecipitation experiment) PMID:11973289; mcm4-KA (amino_acid_mutation, Not assayed or wild type, Chromatin immunoprecipitation experiment) PMID:11973289

Phenotype: decreased MCM complex assembly
A cellular process phenotype observed in the vegetative growth phase of the life cycle in which the occurrence of MCM complex assembly is decreased.
Identifier: FYPO:0001276
Synonyms: decreased MCM complex assembly during vegetative growth; reduced MCM complex assembly
Parent terms: is a abnormal MCM complex assembly
